Organism: Homo sapiens
Source: Enrichr library BioPlex 2017
Set type: proteins that physically interact with the named protein or belong to its complex
Resource: http://bioplex.hms.harvard.edu/

Genes (14):
- EXOC3 (exocyst complex component 3)
- DTNBP1 (dystrobrevin binding protein 1)
- EXOC8 (exocyst complex component 8)
- IKBIP (IKBKB interacting protein)
- EXOC6 (exocyst complex component 6)
- EXOC1 (exocyst complex component 1)
- STX11 (syntaxin 11)
- APLNR (apelin receptor)
- TPM1 (tropomyosin 1)
- BSG (basigin (Ok blood group))
- IL1R2 (interleukin 1 receptor type 2)
- GGA1 (golgi associated, gamma adaptin ear containing, ARF binding protein 1)
- SETDB1 (SET domain bifurcated histone lysine methyltransferase 1)
- SNAP29 (synaptosome associated protein 29)

Set: EXOC4
